Disease: mismatch repair cancer syndrome
Species: Rattus norvegicus
Database: Rat Genome Database disease ontology annotations
Description: A syndrome characterized by predisposition for development of a broad spectrum of malignancies during childhood, including mainly brain, hematological and gastrointestinal cancers that has material basis in homozygous or compound heterozygous mutation in the mismatch repair genes MLH1, MSH2, MSH6, or PMS2 on chromosomes 3p22.2, 2p21-p16, 2p16.3, and 7p22.1, respectively.
Identifier: DOID:0112182
Synonyms: childhood cancer syndrome; CMMRDS; CMMR-D syndrome; CNS tumors with Familial polyposis of the colon; CONSTITUTIONAL MISMATCH REPAIR DEFICIENCY SYNDROME; mismatch repair cancer syndromes
Parent terms: is a autosomal recessive disease; is a Hereditary Neoplastic Syndromes; is a Brain Neoplasms; is a Colorectal Neoplasms
Child terms with annotated genes: Mismatch Repair Cancer Syndrome 4 (1); Mismatch Repair Cancer Syndrome 1 (4); Mismatch Repair Cancer Syndrome 2 (1); Mismatch Repair Cancer Syndrome 3 (1)
Evidence codes: ISO sequence orthology

Genes annotated directly (13):
- Rnaset2 (ribonuclease T2): ISO PMID:28218421
- Tfdp1 (transcription factor Dp-1): ISO PMID:28218421
- Msh6 (mutS homolog 6): ISO from ClinVar PMID:10537275
- Tp53 (tumor protein p53): ISO PMID:28218421
- Tgfbr2 (transforming growth factor, beta receptor 2): ISO PMID:28218421
- Pole (DNA polymerase epsilon, catalytic subunit): ISO PMID:28218421
- Taf1b (TATA-box binding protein associated factor, RNA polymerase I subunit B): ISO PMID:28218421
- Mlh1 (mutL homolog 1): ISO from CTD; ISO from ClinVar PMID:08808596
- Aste1 (asteroid structure-specific endonuclease 1): ISO PMID:28218421
- Slc22a30 (solute carrier family 22 member 30): ISO PMID:28218421
- Pms2 (PMS1 homolog 2, mismatch repair system component): ISO from ClinVar PMID:10037723; ISO from CTD PMID:10763829; ISO from ClinVar PMID:17576681
- Apc (APC regulator of WNT signaling pathway): ISO from CTD PMID:7661930
- Msh2 (mutS homolog 2): ISO from ClinVar PMID:16929514
